Pathway: G(M2)-Gangliosidosis: Variant B, Tay-Sachs Disease
Species: Rattus norvegicus
Database: SMPDB, Enrichment Map gene sets
Identifier: SMP0000534
Note: members projected from human orthologs

Genes (15):
- Uap1 (UDP-N-acetylglucosamine pyrophosphorylase 1)
- Npl (N-acetylneuraminate pyruvate lyase)
- Chit1 (chitinase 1)
- Nagk (N-acetylglucosamine kinase)
- Renbp (renin binding protein)
- Gne (glucosamine (UDP-N-acetyl)-2-epimerase/N-acetylmannosamine kinase)
- Slc17a5 (solute carrier family 17 member 5)
- Cmas (cytidine monophosphate N-acetylneuraminic acid synthetase)
- Gfpt1 (glutamine fructose-6-phosphate transaminase 1)
- Hexa (hexosaminidase subunit alpha)
- Nans (N-acetylneuraminate synthase)
- Amdhd2 (amidohydrolase domain containing 2)
- Nanp (N-acetylneuraminic acid phosphatase)
- Pgm3 (phosphoglucomutase 3)
- Gnpnat1 (glucosamine-phosphate N-acetyltransferase 1)
